Gene list: rspo1
Organism: Homo sapiens
Source: Harmonizome dataset GeneRIF Biological Term Annotations
Set type: biological term
Association: gene-biological term associations from literature-supported statements describing functions of genes
Measurement: association by literature curation
R-spondin 1. This gene encodes a secreted activator protein with two cysteine-rich, furin-like domains and one thrombospondin type 1 domain. The encoded protein is a ligand for leucine-rich repeat-containing G-protein coupled receptors (LGR proteins) and positively regulates the Wnt signaling pathway. In mice, the protein induces the rapid onset of crypt cell proliferation and increases intestinal epithelial healing, providing a protective effect against chemotherapy-induced adverse effects. Alternative splicing results in multiple transcript variants. [provided by RefSeq, Apr 2014] (NCBI Entrez Gene Database, 284654)

Genes (5):
- FOXL2 (forkhead box L2)
- LRP6 (LDL receptor related protein 6)
- RSPO1 (R-spondin 1)
- WNT4 (Wnt family member 4)
- ZNRF3 (zinc and ring finger 3)
